Disease: malignant peripheral nerve sheath tumor
Species: Caenorhabditis elegans
Database: Alliance of Genome Resources disease annotations
Identifier: DOID:5940
Synonyms: malignant neoplasm of the peripheral nerve sheath; malignant peripheral nerve sheath tumors
Parent terms: is a peripheral nerve sheath neoplasm; is a peripheral nerve schwannoma
Evidence codes: IEA electronic annotation

Associated genes (1):
- jmjd-2 (Lysine-specific demethylase 4): implicated via orthology, IEA based on KDM4B (Hsa)
